Organism: Mus musculus
Source: Enrichr library ESCAPE
Set type: gene sets from embryonic stem cell studies: binding targets, perturbation responses, interactions and screen hits
Resource: http://www.maayanlab.net/ESCAPE/

Genes (704):
1700037C18Rik, 1810009A15Rik, 2610318N02Rik, 38975, 40976, 41154, 4833408A19Rik, 4833420G17Rik, 4933427E11Rik, 6030445D17Rik, 9430097D07Rik, A130010J15Rik, AA408296, AA536717, Aars1, Aasdhppt, Abcb8, Abce1, Abhd11, Actr6, Adat2, Adprhl1, Afg2a, Agpat5, AI316807,
AI847670, Aimp2, AK122525, Akap19, Akt1s1, Aktip, AL022779, Aldoa, Alg3, Alkbh5, Alkbh7, Anapc10, Anapc15, Anapc16, Ankrd49, Anp32b, Ap2b1, Ap4m1, Ap4s1, Apeh, Aplnr, Aptx, Aqr, Arhgap11a, Arl2,
Armc5, Arpc1a, Arv1, Ascc1, Atad3a, Atad3aos, Atat1, Atg9b, Atp13a1, Atp5f1b, Atp5f1e, Atp5po, Atp6v0b, Atp6v1f, Atp8b5, Rad54l, Aurka, AV312086, Avil, AY074887, B3galt4, B4galnt4, B4galt1, B4galt3, Banp,
Batf2, Bbs5, BC002059, BC004004, BC021438, BC031781, BC049807, BC057627, Bcl2l1, Bloc1s1, Brca2, Brd8, Brix1, Btf3l4, Btg2, Bud23, Bud31, Ca5a, Calr, Camk1, Camk2g, Capn10, Capza1, Carf, Cbln3,
Cbr3, Cbx3, Cbx5, Ccdc157, Ccdc87, Ccnt2, Ccs, Cct6a, Cct7, Cd274, Cd2bp2, Cdc123, Cdc14b, Cdc20, Cdc5l, Cdc73, Cdca5, Cdh3, Cdh5, Cdk11b, Cdk4, Cenpl, Cenpo, Cenpu, Cep250,
Cep57, Cep95, Cfap96, Chi3l1, Chmp2a, Chtf8, Cib1, Cidec, Cilk1, Ckap2, Cks2, Clec2d, Clic4, Clpp, Clta, Coasy, Cog4, Colgalt1, Commd2, Cops5, Cox20, Crat, Csgalnact2, Csnk1a1, Cstf1,
Cstf3, Ctdp1, Ctdsp2, Ctsc, Cygb, D17H6S56E-5, Dars2, Dbndd1, Ddx17, Ddx19b, Ddx39b, Ddx5, Ddx59, Dedd2, Defa4, Defa5, Dhodh, Dhps, Dhx38, Dido1, Dnajb1, Dnajc30, Dnajc5, Doc2g, Dph1,
Dph2, Dph6, Drc4, Dtl, Dtymk, Dusp1, Dusp12, Ecd, Ece2, Edc4, Eef1a1, Eef1b2, Eef1g, Eid1, Eif1, Eif2s2, Eif3b, Eif3c, Eif4a2, Eif4ebp1, Eif4ebp2, Eif5, Elavl1, Eny2, Erh,
Ermardl2, Espl1, Ewsr1, Exosc2, Fads1, Fam174a, Fam72a, Fam76b, Fanca, Fat4, Fbxo31, Fbxo9, Fbxw2, Fdps, Fen1, Fhod1, Fnbp4, Foxa2, Fstl3, Fubp3, Fus, Fzd5, Gabpb2, Gabrp, Gadd45g,
Gal3st4, Gapdh, Gbx2, Gdap2, Gdf9, Gdpgp1, Gga3, Gid8, Git1, Gja4, Glb1, Gm10643, Gm5113, Gmfb, Gpc2, Gpx1, Gsk3b, Gsto2, Gstp1, Gstp2, Gstt2, Gtf2f2, Gtf2h1, Gtf3c6, H1f2,
H1f3, H2ac10, H2ac18, H2ac19, H2ac7, H2ac8, H2ax, H2bc3, H2bc8, H3c14, H3c15, H3c4, H3c8, H4c6, Haus4, Hbs1l, Ppox, Hdlbp, Hells, Herpud1, Hmbox1, Hmgb2, Hmmr, Hmx3, Hnrnpa1,
Hnrnpa2b1, Hnrnpa3, Hnrnpab, Hnrnpc, Hnrnpu, Homez, Hopx, Hps5, Hras, Hs2st1, Hsd3b7, Hsh2d, Hspa9, Hspd1, Hspe1, Hydin, Iars1, Ier2, Ier5l, Ift38, Ighmbp2, Ikzf3, Il23a, Imp4, Impact,
Incenp, Ing5, Inpp5k, Ints5, Ints7, Ints9, Ipo13, Irf2, Ist1, Jagn1, Jmjd8, Jrk, Junb, Kansl2, Kbtbd3, Kbtbd6, Kbtbd7, Kctd9, Kdm8, Kif11, Kif18b, Kif20a, Kif4, Kif9, Klf9,
Klhl18, Kmt5a, Kmt5b, Kpna2, Kyat1, Lamtor1, Lap3, Laptm4a, Large1, Leap2, Lipe, Lman2, Lnpep, LOC14433, LOC380687, LOC432939, LOC433801, Lrrc56, Lrrn2, Lrsam1, Lsm4, Lyl1, Map1lc3b, Mapk14, Mark2,
Mars1, Max, Mcm3, Mcm4, Mcm5, Mcm6, Mcm7, Mcoln1, Med22, Med7, Mettl13, Mettl4, MGC117846, Mgme1, Micos13, Mlx, Mlxipl, Mmaa, Mre11a, Mrm1, Mrpl13, Mrpl21, Mrpl38, Mrpl41, Mrpl49,
Mrpl51, Mrps7, Mt1, Mtbp, Mtfp1, Mtfr1, Mthfd1l, Mtus1, Mybl1, Mylpf, Myo10, Myo1g, Nabp1, Nasp, Nat10, Ncapd2, Drg1, Ndrg1, Ndufa6, Ndufa7, Ndufs1, Neil1, Nek2, Nfkbil1, Nfkbiz, Nfx1,
Nfyc, Nme2, Nob1, Nol12, Nolc1, Nop58, Notch1, Npm1, Nqo1, Nr2c2ap, Nsfl1c, Nsun2, Nubp2, Nucks1, Nucleolin, Nudcd1, Nudcd2, Nudcd3, Nudt5, Nudt6, Nudt8, Nudt9, Nup133, Nup85, Nutf2,
Nxf1, Ocel1, Nrp, Or8b8, Paics, Pan2, Pcbp1, Pcdhga11, Pcdhgb7, Pced1a, Pdap1, Pdc, Pdcd2, Pdcd6ip, Pde8a, Pdk3, Pdzd11, Per3, Perp, Pex12, Pex3, Pgk1, Pip5k1b, Pip5kl1, Pja2,
Pkd1l3, Plcb3, Plgrkt, Pmf1, Pmm2, Pms2, Pnpla7, Pnpt1, Polr1g, Polr3b, Pomk, Ppil1, Ppil2, Ppp1r10, Ppp1r13l, Ppp1r14b, Ppp1r15b, Ppp1r3b, Ppp2r1a, Ppp4c, Ppp4r3a, Prc1, Prcc, Prdx3, Prdx5,
Prkar2a, Prkdc, Prmt7, Prrc2b, Psat1, Psca, Psma4, Psmb7, Psme3, Psph, Pstk, Ptma, Ptpa, Ptpn14, Ptprcap, Ptprt, Ptrh2, Puf60, Pxmp2, Qrich1, Qtgal, Qtrt1, Rabac1, Rack1, Rad1,
Rad23a, Rad51c, Rap2a, Rassf5, Rbm39, RBMY1A1, Rbx1, Rcc2, Rdh5, Rfx1, Rgs14, Rgs20, Rhbdd3, Rhbdf2, Rhof, Rnf133, Rnf207, Rnf4, Rpgrip1, Rpl10a, Rpl12, Rpl13, Rpl21, Rpl22, Rpl23,
Rpl3, Rpl30, Rpl32, Rpl34, Rpl36, Rpl37a, Rpl41, Rplp1, Rps10, Rps11, Rps14, Rps17, Rps18, Rps19, Rps27a, Rps28, Rps3, Rps9, Rrm2, Rtn4rl1, S100pbp, Sap18, Sart1, Satb2, Sec24c,
Secisbp2, Selenos, Serpinb9d, Sertad3, Set, Sf3a1, Sf3b3, Sfxn3, Sigmar1, Sin3a, Slbp, Slc1a4, Slc20a1, Slc20a2, Slc25a3, Slc26a8, Slc2a4, Slc30a1, Slc35b1, Slc35e1, Slc43a2, Slc7a1, Slc7a6os, Slirp, Smarca5,
Smim8, Smndc1, Snhg16, Snrnp70, Snrpe, Sntb2, Snx30, Snx5, Sox6, Spg7, SPIN, Spmap1, Spsb3, Srd5a1, Srsf1, Srsf7, St7l, Stag3, Stc2, Stradb, Strn3, Sumo2, Supv3l1, Surf1, Surf2,
Surf6, Syngr1, Synpo2l, Tacc3, Taf12, Taf15, Tardbp, Tars2, Tbc1d10b, Tbc1d17, Tbrg4, TCTE3, Tgs1, Thap7, Thrap3, Thtpa, Thumpd1, Thumpd3, Tial1, Timm21, Tlr3, Tma16, Tmco1, Tmem129, Tmem151a,
Tmem179b, Tmem184c, Tmem185b, Tmem186, Tmem68, Tmem97, Tom1, Tomm20, Tomm22, Tonsl, Top2a, Tpp2, Trim27, Trim35, Trip13, Trmo, Trmt10a, Trmt112, Trpm7, Tsc1, Tssk3, Tssk5, Ttc9c, Tuba1b, Tubb5,
Tuft1, Tut1, Txndc12, Txnl4b, Ubap2, Ube2c, Ufsp2, Uqcc1, Uqcrq, Use1, Usp4, Utp4, Utp6, Vars2, Vbp1, Vcpip1, Vma22, Vmn1r235, Vmp1, Vps16, Vps36, Blm, Vps52, Vps53, Vps72,
Wdr12, Wdr3, Wdr31, Wee1, Wwox, Yars1, Yif1a, Zbtb21, Zbtb44, Zc3h10, Zc3h11a, Zcchc7, Zfand2a, Zfhx2, Zfp146, Zfp428, Zfp469, Zfp526, Zfp64, Zfp644, Zfp689, Zfp704, Zfp763, Zfp781a, Zfpl1,
Zmat2, Znhit2, Zpbp2

Gene set: CHiP TIP60-20946988
Study: PMID:20946988
